# M2 macrophage, Serum

Organism: Homo sapiens
Source: CellMarker 2.0
Tissue: Serum
Condition: normal

Marker genes (1):
- CD163 (CD163 molecule): experiment (PMID 26886650)

Cell Ontology: CL:0000890
Papers: DNA Microarray Analysis of Submandibular Glands in IgG4-Related Disease Indicates a Role for MARCO and Other Innate Immune-Related Proteins. Medicine 2016 (PMID 26886650)
